Set: MP_ABNORMAL_PLACENTA_MORPHOLOGY
Species: Mus musculus
Database: MSigDB 2026.2.Mm, Mammalian Phenotype Ontology
Description: any structural anomaly of the organ of metabolic interchange between fetus and mother, which is partly of embryonic origin and partly of maternal origin
Exact source: MP:0001711

Members (547):
Slc38a4, Egfr, Cfap276, Epo, Pitrm1, Cir1, Cited1, Wnt2, Senp1, Hmgcl, Tph2, Pdcd7, Ago2, Mir127, Taf10, Cdk7, Slit2, Ly6e, Wnt6, Mapk14, Med24, Prl8a2, Mapk6, Chuk, Col27a1,
Ccdc134, H19, Mapk1, Synb, Dnm1l, Ddx42, Wasf2, Maf, Ndufb8, Ddx39a, Slc20a1, Ada, Pbrm1, Pnpla6, Ldoc1, Pgp, Grb10, Hs6st1, Atr, Itgb7, Rspo3, Nipbl, Il15, Hcst, Ovol2,
Esrrb, L3mbtl2, Arid1a, Tead4, Crkl, Ppp1r8, Itgb3, Hdac8, Gab3, Myh9, Tmem38b, Mab21l2, Paxip1, Klb, Birc6, Krt8, Xist, Osbp, Itgb1, Hsd17b2, Bloc1s2, Stag1, Apela, Senp2, Sav1,
Cxxc5, Kcnq1ot1, Erg, Prdm1, Cul3, Cxcr4, Elp1, Smchd1, Coq4, Mdfi, Ebf2, Birc5, Fos, Wdcp, Got2, Myo18a, Bptf, Trub2, Cops2, Atp11a, Fgf15, Notch2, Rock2, Wrap53, Dennd4c,
Cacna1s, Gm20517, Tcf21, Rtel1, Parva, Ccbe1, Adar, Ptp4a2, Epcam, Nf2, Ola1, Dpm1, Rictor, Egln1, Ifng, Zfat, Pparg, Slc7a7, Smg1, Fhip1a, Spint1, Ssr1, Arap3, Ifngr1, Ets2,
Urm1, Pkdcc, Slc34a2, Il5, Plac1, Utf1, Ddx11, Pigl, Timmdc1, Usp22, Fzr1, Cert1, Slc30a9, Comt, Sox2, Peg10, Sall4, Celsr1, Eny2, Npm1, Nhlrc2, Ssb, Kifbp, Slc12a5, Plk2,
Tbx20, Myh10, Faf2, Alg3, Daxx, Usb1, Ss18, Uggt1, Adm, Erf, Nup93, Washc2, Clint1, N6amt1, Pgf, Sfmbt2, Top2b, S100a16, Hgf, Kansl3, Ncoa2, Vegfa, Socs3, Dap3, Med16,
Vps4b, Txnrd1, Elf5, Tmcc2, Mecom, Mtor, Aurkb, Kdm6a, Dph3, Cfap53, Pak4, Zpr1, Bicc1, Psph, Cdh1, Slc52a3, Smad1, Eomes, Colgalt1, Tex19.1, Samd1, Lepr, Smad2, Akt1, Jun,
Gcn1, Syna, Tbx1, Ubr4, Tsix, Ppox, Fuz, Gne, Cxadr, Foxd3, Epor, Map2k1, Ppard, Terf1, Stk11, Ehbp1, Etv2, Tgfbr3, Slc8a1, Lifr, Pigf, Pkd2, Mga, Slk, Cxxc1,
Numb, Fbxl5, Pcgf6, Mlst8, Cul4b, C3, Il11ra1, Eng, Fbn1, Itgav, Rangap1, Dsp, Rab21, Rad23b, Prl4a1, Cacna2d2, Syde1, Gnpnat1, Nmnat2, Thbd, Ttc1, Crb2, Nrk, Mest, Sqle,
Cox7c, Bcl9l, Raf1, Lif, Fgfrl1, Bcas3, Ube2l3, Supt3, Rybp, Il10, Nadk2, Champ1, Rb1, Aloxe3, Tyrobp, Csde1, Gt(ROSA)26Sor, Ssr3, Rbpj, Igf2, Kctd5, Hus1, Kirrel1, Ehmt2, Eef1d,
Ccnc, Enpp2, Bmp5, Ccdc25, Fah, Cdh5, Emg1, Pou2f1, Igf2r, Aff4, Pdgfb, Snx13, Cul7, Elavl1, Smg9, Noa1, Aimp2, Ubp1, Rptor, Rad54l2, Tgif1, Fgfr2, Gpc3, Hacd1, Dhx35,
Zmym2, Ghr, Arpc1a, G6pdx, Wbp11, Spty2d1, Pon3, Gjb5, Anapc15, Traf7, Celf1, Cdk12, Ncoa6, Prl7b1, Fgfr1op2, Nubpl, Chtop, Qrich1, Esrp1, Fgd5, Rapgef2, Exoc3l2, Fbxl12, Zfp503, Traf2,
Tle3, Grhl2, Hpdl, Cbs, Tmed2, Fhod3, Bbs1, Med23, Meg3, Dlk1, Setd5, Exoc3l4, Dll4, Frs2, Lpar3, Alkbh1, Crls1, Mecr, Gpatch1, Cr1l, Dnajb6, Arhgap28, Arid3a, Bap1, Tmem216,
Capn2, Myc, Inf2, Gab1, Pold1, Prl7d1, Ccn1, Tgfbr1, Asb4, Fn1, Brca1, Ttpa, Jup, Rxra, Ccdc186, Exosc2, Vcan, Arnt, Atf2, Rpgrip1l, Ranbp1, Arhgef7, Tlk2, Lox, Wdfy3,
Smad4, Ncor2, Fgg, Sdc4, Bltp2, Ssr2, Shmt2, Gmeb2, Braf, Phlda2, Znhit1, Cacna1c, Palb2, Lonp1, Gnptab, Tfap2c, Cdkn1c, Fzd5, Kif2a, Adam17, Tfeb, Six1, Eif3h, Fubp1, Csf2,
Dennd1a, Piezo1, Mpi, Ryk, Dhcr7, Mllt10, Stim1, Pth1r, Gjb3, Ror2, Vps53, Jak3, Dnmt3b, Mthfd2, Csnk2b, Hsf1, Met, Adamts3, Adamts6, Armh3, Cand1, Tgds, Ptbp1, Chm, Fryl,
Cnot4, Itga3, Vhl, Fen1, Hmox1, Recql4, Cramp1, Itga4, Hoxa13, Mapk7, Stt3b, Cxxc4, Ppa1, Adcy9, Map3k3, Naa10, Zfp568, Pmm2, Stox1, Fbxw8, Ern1, Itgb8, Trip12, Nek9, Il2rg,
Pkd1, Gjb2, Nrbp1, Mfn2, Lama1, Pdgfra, Amot, Cars2, Esx1, Cdx2, Fkbp4, Hand1, Igf2bp1, Ggnbp2, Pten, Dnmt3l, Tmem209, Atad3a, Ascl2, Chrnd, Tln1, Gjc1, Ddx3x, Notch1, Ccdc8,
Pgm1, Baiap2, Gcm1, Rpl38, Spag7, Znhit6, Pus3, Nsdhl, Dusp9, Tjp1, Tal1, Pgap2, Dhodh, Vangl2, Ankmy2, Commd10, Ctbp2, Robo1, Rgl1, Llgl2, Zfp36l1, Abca1, Gtpbp3, Ebf1, Rtl1,
Pax6, Virma, Nog, Adamts1, Adgrg6, Fbxo5, Mycbp2, Wnk1, H13, Rprd2, Drgx, Focad, Trrap, Tfdp1, Calcrl, Fosl1, Dlc1, Sptan1, Med1, Rgcc, Vps33b, Sp3, Pdgfrb, St14, Sufu,
Setd2, Pus7, Nodal, Chp1, Dnajc8, Mecp2, Dlx3, Brat1, Rb1cc1, Grb2, Camsap3, Zwilch, Sucla2, Lama5, Scrib, Denr, Txn1, Cep290, Amt, Dhx9, Commd1, Hsp90ab1
